Relations of Homo sapiens ARHGAP15 in MSigDB transcription factor motif sets, through Pathway Commons

ARHGAP15 has its expression controlled by CBFA2T2; CBFA2T3; ETS1; ETS2; ETV7; GABPA; GABPB2; GATA1; HMGA1; MAZ; NR1H4; PAX4; PBX1; RFX1; SOX5; SRY.